# fibrosarcoma cell

Organism: Homo sapiens
Source: TISSUES (Jensen lab), knowledge channel; confidence from 1 to 5
Aspect: BrendaTissueOBO

Fibrosarcoma is a malignant tumour derived from connective tissue fibroblast.

Genes annotated directly: confidence 4, UniProtKB-RC (18):
HESX1, PSMD2, STC1, P3H3, MMP9, ARHGAP1, UCK2, NEDD8, VEGFB, LAMC2, FSD1, NRAS, GDF15, CDC123, AJAP1, SSX1, SSX3, HSPG2

Identifier: BTO:0000459
Parent terms: is a sarcoma cell; is a fibroblastoma cell
